Adult_T-cell_lymphoma_cell
Homo sapiens, Enrichr library Jensen TISSUES

Set type: genes or proteins expressed in a tissue or cell type
Resource: http://tissues.jensenlab.org/

Genes (13):
IL2RA, BIRC3, VAC14, ATL2, CD4, NFKBIA, IL2, CCND2, BCL3, PTHLH, JUND, HBZ, XIAP
